decreased m7G(5')pppN diphosphatase activity
Schizosaccharomyces pombe, PomBase single-locus phenotype annotations

A molecular function phenotype in which the observed rate of m7G(5')pppN diphosphatase activity is decreased.

Identifier: FYPO:0003941
Synonyms: reduced m7G(5')pppN diphosphatase activity
Parent terms: is a decreased catalytic activity; is a abnormal m7G(5')pppN diphosphatase activity

Genes whose perturbation gives this phenotype (2):
- dcp1 (mRNA-decapping complex regulatory subunit Dcp1): dcp1-W107A (amino_acid_mutation, Not assayed or wild type, Enzyme assay data) PMID:27183195; dcp1-K44A (amino_acid_mutation, Not assayed or wild type, Enzyme assay data) PMID:27183195; dcp1-K47A (amino_acid_mutation, Not assayed or wild type, Enzyme assay data) PMID:27183195; 1 more
- dcp2 (mRNA-decapping complex catalytic subunit Dcp2): dcp2-R95P (amino_acid_mutation, Not assayed or wild type, Enzyme assay data) PMID:18280239; dcp2-F19A (amino_acid_mutation, Not assayed or wild type, Enzyme assay data) PMID:16341225; dcp2-I96P (amino_acid_mutation, Not assayed or wild type, Enzyme assay data) PMID:18280239; 12 more
